TRICETIN
Homo sapiens, DGIdb

Targets (8):
- ALOX15 (arachidonate 15-lipoxygenase): DTC
- ALOX15B (arachidonate 15-lipoxygenase type B): DTC
- CYP3A4 (cytochrome P450 family 3 subfamily A member 4): DTC
- GALK1 (galactokinase 1): DTC
- KDM4E (lysine demethylase 4E): DTC
- MAPT (microtubule associated protein tau): DTC
- POLK (DNA polymerase kappa): DTC
- USP1 (ubiquitin specific peptidase 1): DTC
